muscle alpha-actinin binding
Drosophila melanogaster, Gene Ontology annotations

Binding to muscle isoforms of actinin. Muscle alpha-actinin isoforms are found in skeletal and cardiac muscle and are localized to the Z-disc.

Identifier: GO:0051371
Parent terms: is a alpha-actinin binding
Aspect: molecular function
Evidence codes: IBA biological aspect of ancestor; IMP mutant phenotype; IPI physical interaction

Genes annotated directly (4):
- CG42319 (uncharacterized protein): enables, IBA
- Zasp52 (Z band alternatively spliced PDZ-motif protein 52): enables, IMP PMID:18166658; IPI with Actn PMID:23505387; IBA
- Zasp66 (Z band alternatively spliced PDZ-motif protein 66): enables, IPI with Actn PMID:23505387; IBA
- Zasp67 (Z band alternatively spliced PDZ-motif protein 67): enables, IBA
